Organism: Rattus norvegicus
Source: Gene Ontology annotations
Aspect: molecular function
Evidence codes: IBA biological aspect of ancestor; IDA direct assay; IEA electronic annotation; IMP mutant phenotype; ISO sequence orthology; ISS sequence or structural similarity

Genes annotated directly (11):
- Parp16 (poly (ADP-ribose) polymerase family, member 16): enables, IBA; ISO
- Cdk5r1 (cyclin-dependent kinase 5 regulatory subunit 1): enables, IDA PMID:15994305; IDA PMID:8662984; ISO
- P2rx7 (purinergic receptor P2X 7): enables, IMP PMID:15023862
- Igf2 (insulin-like growth factor 2): enables, IBA; ISO
- Igf1 (insulin-like growth factor 1): enables, IDA PMID:17023532
- ENSRNOG00000068484: enables, IEA
- Ccnd1 (cyclin D1): enables, ISS; IEA; ISO
- Strada (STE20 related adaptor alpha): enables, IEA; IBA; ISO
- Taok1 (TAO kinase 1): enables, IDA (has input Mark2) PMID:14517247
- Stradb (STE20 related adaptor beta): enables, IEA; IBA
- Rheb (Ras homolog, mTORC1 binding): enables, IBA; ISO

Genes annotated directly: enables, ISO (20):
- Acsl1 (acyl-CoA synthetase long-chain family member 1)
- Adipoq (adiponectin, C1Q and collagen domain containing)
- Axin1 (axin 1)
- Cab39 (calcium binding protein 39)
- Ccdc88a (coiled-coil and HOOK domain protein 88A)
- Ccnd2 (cyclin D2)
- Ccnd3 (cyclin D3)
- Ddx3x (DEAD-box helicase 3, X-linked)
- Etaa1
- Iqgap1 (IQ motif containing GTPase activating protein 1)
- Irgm (immunity-related GTPase M)
- Lgals5 (galectin 5)
- LOC134486336 (ewing's tumor-associated antigen 1 homolog)
- Ltf (lactotransferrin)
- Map2k2 (mitogen activated protein kinase kinase 2)
- Mlst8 (MTOR associated protein MLST8)
- Mob1a
- Mob1b
- Slc27a1 (solute carrier family 27 member 1)
- Spry2 (sprouty RTK signaling antagonist 2)

Genes annotated directly: enables, IBA (5):
Cab39l, Dbf4, Parp6, Parp8, Rhebl1

Genes annotated directly: enables, IEA; ISO (18):
- Abl1 (ABL proto-oncogene 1, non-receptor tyrosine kinase)
- Calm1 (calmodulin 1)
- Calm2 (calmodulin 2)
- Calm3 (calmodulin 3)
- Cnot12 (CCR4-NOT transcription complex subunit 12)
- Dazap2 (DAZ associated protein 2)
- Fermt2 (FERM domain containing kindlin 2)
- Gcn1 (GCN1 activator of EIF2AK4)
- Map2k1 (mitogen activated protein kinase kinase 1)
- Map3k12 (mitogen activated protein kinase kinase kinase 12)
- Map3k13 (mitogen-activated protein kinase kinase kinase 13)
- Mapre3 (microtubule-associated protein, RP/EB family, member 3)
- Mtcp1 (mature T-cell proliferation 1)
- Sav1 (salvador family WW domain containing protein 1)
- Tab1 (TGF-beta activated kinase 1/MAP3K7 binding protein 1)
- Tcl1a (Tcl1 family Akt coactivator A)
- Tgfb1 (transforming growth factor, beta 1)
- Topbp1 (DNA topoisomerase II binding protein 1)

Genes annotated directly: enables, IBA; IEA; ISO (4):
- Dele1 (DAP3 binding cell death enhancer 1)
- Fam20a (FAM20A, golgi associated secretory pathway pseudokinase)
- Rictor (RPTOR independent companion of MTOR, complex 2)
- Tpx2 (TPX2, microtubule nucleation factor)

Genes annotated directly: enables, ISS; ISO (5):
Als2, Cd40lg, Dab2ip, Nbn, Rad50

Further genes annotated to more specific terms (10):
Ccnb1, Ccnt1, Ccnt2, Ccny, Cdk5r2, Cks1l, Cks2l1, LOC120102505, Mnat1, Prkaa1

GO term: protein serine/threonine kinase activator activity
Binds to and increases the activity of a protein serine/threonine kinase.
Identifier: GO:0043539
Synonyms: protein ser/thr kinase activator activity
Parent terms: is a protein kinase activator activity
Child terms with annotated genes: eukaryotic elongation factor-2 kinase activator activity (1); cyclin-dependent protein serine/threonine kinase activator activity (13)
